Odobenus rosmarus rosmarus: curated Gene Ontology annotations
Source: UniProt-GOA
Evidence codes: ISS sequence or structural similarity

NADH dehydrogenase (ubiquinone) activity (molecular function, GO:0008137)
- MT-ND4L (NADH-ubiquinone oxidoreductase chain 4L): enables, ISS

mitochondrial inner membrane (cellular component, GO:0005743)
- MT-CYB (Cytochrome b): located in, ISS
- MT-ND4L: located in, ISS

respiratory chain complex I (cellular component, GO:0045271)
- MT-ND4L: part of, ISS
